Gene set: hsa-miR-339-5p
Species: Homo sapiens
Database: Harmonizome dataset TargetScan Predicted Conserved microRNA Targets
Link: http://www.targetscan.org/cgi-bin/targetscan/vert_70/targetscan.cgi?mirg=hsa-miR-339-5p
Set type: microRNA
Association: target gene-microRNA associations predicted using conserved miRNA seed sequences
Measurement: association by computational motif search

Genes (182):
HNRNPA1 NOVA1 NRXN1 ALKBH1 SLC4A10 KMT2A CNOT6 PGRMC2 ELOVL2 NNAT EMILIN2 SYNRG PLEKHH1 PDE4DIP TMEM79 SCAMP2 MYO1C NRP2 ZNF385B C1QTNF2 DAAM2 ZNF689 SYT2 ADORA2A CERS4
CLPB UNC5C CDK14 TNPO3 TMEM178B TRPC3 ADRA2A CYTH1 CDC25A PDZD4 ANKRD52 BEND3 TMEM119 MAPRE1 KL KIRREL1 SLC22A17 UBE2Z IER5 BCL2L11 UBN2 KLF11 LHX6 ZNF275 UBE3A
CNNM4 HOXC11 ITGA3 TMEM183BP LSM14B BCL6 VAT1 CASK PEA15 CTSB FBXO30 FHL1 BLCAP ARHGAP36 MAGI2 CADM3 PPP6R2 GPR62 USP8 PODXL FBF1 HOXB9 TMEM183A UHRF1 STARD13
TUBA1A NF2 IGSF9B ADGRL1 TXLNG THRA VCP CELF6 USF2 NACC1 SIRT4 SOS1 PPP1R12C DCAF12 INSYN2A OGDH PLEKHH3 ZNRF2 CYB561D1 KDM7A BICRAL ERI3 RGL1 TMEM260 PRSS53
BACH2 ARRDC3 CELF2 ACAP2 DNAJC21 ONECUT2 HOXA11 MLLT11 PRTG RAB14 TMEM170B FGD4 PAPPA WIPF3 BAZ2B POU2F2 EPHB3 SCAMP5 PHF8 ICOSLG FZD4 JADE1 RAP1B FOSL2 NFE2L1
ZDHHC22 SENP1 SLC25A1 RNF41 TPD52L2 PDE4D CTIF ERBB4 DDX3X CACNB2 AP3M1 SLC6A4 TNRC6C YWHAZ ARHGEF2 ZBED4 SPPL3 JOSD1 BRSK1 ACAN CCDC88B GNAI2 HAP1 PIP4K2A APBA1
LINC03040 PPARGC1B IGF2BP1 PURB ZBTB7B PTPRD KIF1B PTP4A1 CPLX2 MTMR3 HIPK2 MYT1L CTDSPL NFIB SNX27 DLG3 ABL2 RNF169 ZBTB43 SHISA7 BSN NTN1 SYNGAP1 RUNX1T1 MED1
LHFPL4 PARVA FRS2 SGCD BCLAF1 FNBP1 NFASC
